# deoxyribonucleoside binding

Organism: Rattus norvegicus
Source: Gene Ontology annotations
Aspect: molecular function
Evidence codes: IPI physical interaction

Binding to a deoxyribonucleoside, a compound consisting of a purine or pyrimidine nitrogenous base linked to deoxyribose.

Genes annotated directly (1):
- Dck (deoxycytidine kinase): enables, IPI with cytarabine, 5-aza-2'-deoxycytidine PMID:7532033

Identifier: GO:0032546
Parent terms: is a nucleoside binding
